Pathway: TNF receptor superfamily (TNFSF) members mediating non-canonical NF-kB pathway
Species: Rattus norvegicus
Database: Reactome, Enrichment Map gene sets
Identifier: R-RNO-5676594.1
Note: members projected from human orthologs

Genes (18):
Birc2 Birc3 Cd40 Cd40lg Lta Ltb Ltbr Map3k14 Tnfrsf11a Tnfrsf12a Tnfrsf13c Tnfsf11 Tnfsf12 Tnfsf13b Tnfsf14 Traf2 Traf3 Xiap
